primary hyperparathyroidism
Rattus norvegicus, Rat Genome Database disease ontology annotations

A hyperparathyroidism that is characterized by overproduction of parathyroid hormone and elevated levels of calcium in the blood.

Identifier: DOID:11202
Synonyms: familial primary hyperparathyroidism
Parent terms: is a hyperparathyroidism
Child terms with annotated genes: Hyperparathyroidism, Neonatal Severe Primary (1); Hyperparathyroidism 2 (1); Familial Isolated Hyperparathyroidism (3)
Evidence codes: ISO sequence orthology

Genes annotated directly (8):
- Vdr (vitamin D receptor): susceptibility, ISO PMID:9070272
- Mir30e (microRNA 30e): susceptibility, ISO PMID:31280217
- Col4a4 (collagen type IV alpha 4 chain): ISO from ClinVar PMID:12028435
- Men1 (menin 1): ISO from ClinVar PMID:25741868
- Cdkn1b (cyclin-dependent kinase inhibitor 1B): ISO from ClinVar PMID:21289244
- Casr (calcium-sensing receptor): ISO from ClinVar PMID:10935495
- Zfx (zinc finger protein X-linked): ISO from ClinVar
- Pth (parathyroid hormone): ISO from ClinVar PMID:1425431; ISO PMID:23447517

Further genes annotated to more specific terms (2):
Cdc73 Gcm2
